microRNA set: TXLNA
Species: Homo sapiens
Database: miEAA, NPInter mature

microRNAs (79):
hsa-miR-141-3p, hsa-miR-495-3p, hsa-miR-3138, hsa-miR-520b-3p, hsa-miR-518c-3p, hsa-miR-664a-3p, hsa-miR-1912-3p, hsa-miR-1227-3p, hsa-miR-101-3p, hsa-miR-15b-5p, hsa-miR-513a-3p, hsa-miR-512-3p, hsa-miR-20b-3p, hsa-miR-628-3p, hsa-miR-508-3p, hsa-miR-302a-3p, hsa-miR-497-3p, hsa-miR-106b-3p, hsa-miR-576-3p, hsa-miR-129-2-3p, hsa-miR-17-3p, hsa-miR-924, hsa-miR-424-3p, hsa-miR-7-1-3p, hsa-miR-1207-3p,
hsa-miR-193b-3p, hsa-miR-892b, hsa-miR-1229-3p, hsa-miR-608, hsa-miR-20a-3p, hsa-miR-96-3p, hsa-miR-1271-5p, hsa-miR-373-3p, hsa-miR-3167, hsa-miR-3065-3p, hsa-miR-520d-3p, hsa-miR-152-3p, hsa-miR-93-3p, hsa-miR-19a-3p, hsa-miR-519d-3p, hsa-miR-520e-3p, hsa-miR-221-3p, hsa-miR-302b-3p, hsa-miR-941, hsa-miR-876-3p, hsa-miR-1294, hsa-miR-543, hsa-miR-877-3p, hsa-miR-7-2-3p, hsa-miR-1225-3p,
hsa-miR-1244, hsa-miR-129-1-3p, hsa-miR-4271, hsa-miR-1226-3p, hsa-miR-570-3p, hsa-miR-1251-5p, hsa-miR-200a-3p, hsa-miR-342-3p, hsa-miR-1291, hsa-miR-505-3p, hsa-miR-302e, hsa-miR-374b-3p, hsa-miR-324-3p, hsa-miR-548t-5p, hsa-miR-520c-3p, hsa-miR-4299, hsa-miR-2276-3p, hsa-miR-302c-3p, hsa-miR-526b-3p, hsa-miR-320b, hsa-miR-520a-3p, hsa-miR-649, hsa-miR-100-3p, hsa-miR-922, hsa-miR-372-3p,
hsa-miR-19b-1-5p, hsa-miR-548s, hsa-miR-106a-3p, hsa-miR-302d-3p
